Gene set: superficial stratum of r1BL
Species: Mus musculus (genes given as human orthologs)
Database: Harmonizome dataset Allen Brain Atlas Adult Mouse Brain Tissue Gene Expression Profiles
Set type: tissue
Association: gene-tissue associations by differential expression of gene across tissues
Measurement: gene expression by in situ hybridization

High expression (918):
GYPC LRIG3 CD84 GJD3 MED11 TRAM1 LYPD5 NOX4 CERS2 HDDC3 XAF1 SLC34A3 KIF16B SYDE1 SLC46A3 TTC21B C6orf118 DSE MFNG UGT1A4 FITM1 EGFL8 FERMT2 ANKK1 IHH
MYF6 OR5J2 ITIH4 SERPINE1 AAMDC TRAPPC6A MYH3 RRH TSPO2 OR13D1 PCDHGA6 TRMT44 TSLIG2 RTBDN SOCS4 ZFP36 PLAT WASHC3 ZBTB12 MEGF6 NUP42 LDLRAD3 NECAP2 PARP12 ICAM2
PIGN C2CD3 GBP4 VTN RALGAPA2 ANPEP FANCC CD177 STX19 STYK1 SLC38A11 YOD1 SP110 OSR1 TMEM267 OLFML3 PARP14 MOCOS FRRS1 METTL4 NSUN3 BMPR1A SHARPIN DDX21 RSBN1
PHPT1 CDC25A KMT2C SPIDR CHCHD1 ADORA3 TESPA1 TRPC7 CFB RASIP1 SLC35D3 ANXA1 USP18 ICOS SUPT5H SDHA GRK6 DRAXIN ITM2A MGAT3 TMEM82 SEH1L COLEC12 TAF3 SLC6A20
NEK4 MCOLN2 UPK1A SRGAP1 B3GNT7 FDX1 UFM1 TSPAN8 CSAD AEBP1 ARL9 JHY AIFM1 CRYBB1 KLF15 RSPO4 MRC2 RBM48 MRGPRE FHIP2A CHGB GATA4 APOH CTSE GOLPH3L
ZDHHC16 SBK3 BMP5 DCAF17 KIF4A SERTAD3 ZNF354C PEX2 MYLIP ANTXR2 NID1 VPREB3 SP6 RNASE6 UPP1 SH3BP2 MYO1C HSF5 ARHGEF39 PSMB8 CCDC198 IL33R LPO CCN5 GLMN
TCAF2 CBLC SLC67A2 NCAPH SCN3A MASP2 MMP28 KMT2B NOL6 NR6A1 MANSC4 TRAM1L1 HORMAD1 ATP1B3 LPIN3 LYZL1 ANKH NFE2L3 RNF4 KCNQ4 TAS1R3 RNF216 PTHLH ECM1 PCID2
FLI1 ATP1A2 VEGFA PLEK2 AOAH CD14 AHNAK BGN POLR3G LRTM1 SLC44A1 MARCHF3 SPATA46 FAM167B C16orf90 INVS EFEMP1 PFDN4 MTA3 MYDGF TSEN2 ADAD1 CNKSR1 KCNK5 CDK1
TMEM234 EVA1C KLRG2 LY6G5C IGFBP3 CST6 UTP11 MRNIP P3H2 C15orf40 TMA16 ITFG1 LSM2 IL1R2 COL13A1 MAGEA10 SLC43A1 SEPTIN14 ALDH7A1 ZNF48 CWF19L2 PFN4 ATP1A4 RHOBTB1 ADA
CHST9 INKA1 SLC22A6 UBXN2A SYCP1 UBAP1 KIAA0825 FBLN5 RPP25L SUGT1 UBD KRT79 ACBD6 REEP3 DUS2 DCTPP1 KRT7 BCL2L15 P2RX3 PGK2 HACL2 BTBD16 DECR1 RAD54B PIGV
MYO5C TXK EMILIN1 EFEMP2 NIM1K COL1A2 INO80C SCLY JMY ASGR2 SBF1 VWDE MBD3L1 CCDC166 CCR1 CNTD1 UBL4B UBE2C ZNF454 THBS1 CRISPLD1 BPIFC PHLDB1 EIF3L HOXC9
GCM1 TMEM242 STX18 MECP2 C11orf86 CCN1 SDR16C5 GSN ITIH2 MYO1F XCR1 PDCD2L NOTCH2 NFASC PKMYT1 APOA2 CTR9 HSPB8 ZNF35 AWAT2 LBH ANGPTL2 GLP2R RALGDS B4GALT2
ANKRD16 NAE1 PROS1 SASH3 NDUFAF4 KRTAP13-2 TPRG1L TTPA NUDT2 AHRR ZMIZ1 GIGYF2 SAMD4A C9orf152 CFAP119 S100A3 JMJD6 COL6A2 UTP4 LRRC19 TRABD PYCR3 SLC16A12 CES4A TMT1B
CSRP3 HAUS3 CNBD2 POM121L2 MMP12 TEX13A SLC71A2 TERF2IP SNRNP25 SCN5A ERICH6B DSCC1 COL4A6 DEPDC1 TEP1 COL1A1 BEGAIN ENPEP EFCAB9 OR1B1 GLI2 GRXCR1 ANGPT2 RPL24 FKBP10
DDR2 E2F1 HEPH CCDC120 PLEKHH2 DNASE2 ARK2N MYOC CHRNA9 LRRC69 TPST1 POF1B MGP CYP1A2 CSHL1 CP AK1 IBTK GJB6 POLR2J H2BC18 PLAG1 PLA2R1 HOXD8 RPE65
OR1M1 FGFBP3 GALK1 CENPU NKAIN4 DTNB ATP1B2 RBM8A IL18R1 TMEM101 IGSF3 TOR1B SMIM24 SLC39A4 MRM2 SGK2 STOML2 CLEC4M PTGDS LYG1 PLPP7 C2 PROX2 LEMD2 PHF10
RBM46 TMEM174 TMEM150A RGMB ZMAT1 ARAF MYL9 UNKL GFI1 TINAGL1 CHRNA7 NOP53 FFAR4 ASPRV1 UBE4A RPP25 POP1 TEAD2 GPR119 BARX1 FTSJ1 RAB10 PRDX4 SAR1A ARL14
TNNI2 DMAP1 TIMP3 MUSTN1 MPPED2 IMPA2 AREL1 LZTS2 SERPINB12 CIMIP4 LZIC MYNN ANXA2 CDC42EP5 CYP2E1 P4HB NAT8 UQCC6 LRCOL1 CCSER2 NR2E3 FAP HMGCS2 MRC1 RAD1
XRCC4 SMARCAD1 MMP19 CAPN9 APOOL INTS4 FAM120A MMP10 FOXP3 RAB3IL1 FDXACB1 GPR68 SERPINB13 SOX18 TMLHE C1QTNF2 KIF27 RASSF7 GJA5 TMEM97 CSTF3 HYAL3 RARG CYP20A1 SLC44A4
WDR11 PPP1R14A PROC CATSPERD SLC26A9 MMP20 C19orf25 ROM1 RLBP1 NAGPA TSC1 EIF4A1 PHGDH CYTH4 SAT1 ETAA1 LIMA1 SLC47A1 ALDOC COPS7B PRF1 SLC16A11 ACTL9 IPO11 LXN
PCDHGB5 MUC6 TIPRL ELK4 VCAM1 SLAMF6 CDCP1 RNF24 KIAA1614 FGR ADAMTSL5 ANKRD23 CCL20 PODN PRR5L OR2T1 KEL MEIS3 GSTM5 GNG5 TNFRSF1A GCGR DNAH7 NUFIP2 RMI1
LRIF1 PLCXD3 KLHDC7A CAVIN1 HUS1 MNAT1 FLVCR2 GSTCD RETSAT ALOX5AP RGR TPRA1 ANGPT1 FAAP24 SMC4 CXCR5 H2AJ NOL12 MUM1 SLC26A11 EXOC2 P2RY12 NDE1 SLC15A3 ZFP41
SLC13A3 SLC3A1 ZNF496 VSIG8 SLC12A2 MTUS2 SLFN5 ZNF595 BTBD6 CD300E NDUFS6 PLEKHF1 CD37 GCH1 ZIC5 RILP METTL16 SPARC FGFR2 TOP1MT GINS3 FGL2 CDK19 PUF60 CD200R1
SLC5A11 CUL2 GXYLT1 ITIH5 ITPK1 KCNK15 DPY19L4 SERF2 CYSRT1 MOBP IREB2 VCL CHAC2 MAB21L2 DUOXA2 FLYWCH2 TRNAU1AP ELOA ANKRD28 LRP2BP TEX36 CRISPLD2 EDNRA TFAP2C AMOTL2
CAPS2 CD53 SCX SOX14 CRYBG3 TADA1 PTGER2 DES IFI16 MBD5 C6orf120 OR2AG1 SAMHD1 UHRF1 USH2A SLC25A10 GAS2 THBS2 RBM18 EFNA2 MAJIN SEPTIN6 STK40 PTH2R GIN1
SARNP ALS2CL SLC30A1 PYGB FBN1 CTNNAL1 CERS4 GASK1B KLF8 C19orf38 TMEM116 LRRC20 PDE6D GPR87 GUCA2A CENATAC RNASE4 SLAIN2 MRGPRX1 SEC11C NTAN1 MRI1 SLC25A53 RAB21 CLIC4
PHF14 CD55 IRAG2 TKT TAF6L SPDEF C1orf162 GPAT4 NUDT9 VEZF1 PICALM LCK FBP2 GJC3 DRC5 RNF40 KMO PARP10 MVP FBXW5 RPS19 GARS1 ARPC5L SLC41A3 STX17
SLC9A1 ACOXL GDF9 MYO1D IQUB HPDL AZI2 VWF SLC38A10 PABPC4L C5orf46 BTG4 SCAF11 CD300A MSRB1 SELENOP CAVIN3 ENAM ACTA2 ANGPTL3 ENG SERPIND1 TMEM202 IRX3 MXRA8
PLCZ1 KIF1C OARD1 SERPINB1 TOGARAM1 F2RL1 BAX CHCHD6 SPO11 SPEM1 UNC45B HAL POP7 LMAN2 FOXD1 ANAPC11 GATAD2A C1orf56 PARD3 ACSM5 ARHGEF19 NSUN2 SLC12A7 ITGB7 MIDEAS
ISYNA1 LONP2 KCNMB2 DUSP26 AIRIM NMI CIMIP5 CHD4 SLC16A1 COMMD5 DNAJC18 PIK3R6 ITGB4 ATF7IP2 LAMA5 PRKX SLC6A14 DESI1 TNMD EDNRB NUP214 SYTL3 GPAA1 MS4A3 UBE4B
CMTM7 FRMD5 TRIB3 ATP7B SERPING1 RAP1B FER1L5 GNPAT WDR27 ABRAXAS1 PP2D1 GNGT2 PLIN5 SYTL1 CD163 TMED10 FERMT1 LYRM1 ABHD16B CARNS1 SCAMP4 AXDND1 KRT27 TAAR2 RNF183
MISP FCMR CEMIP ADPGK PRDX1 BTC EEF1D POLR3GL SET GGACT OR4K2 GP6 HEY2 TDRD9 AKR1C4 COXFA4L2 SSC4D OR51I1 CNFN PARP3 FOXH1 ADRB2 S100A1 SSTR3 NDRG1
ACADVL FOXR2 SNED1 KCNN4 NUP35 SNAPC4 UGT1A1 PGF SLC2A1 IGFBP2 THOC1 GPC6 RAB2B NIBAN2 TMEM151B ZSWIM1 MAP7D3 MNS1 INTS9 TRIM6-TRIM34 PREB ZNF397 KLF3 SH2D1A F2
AP5B1 IER5L PLIN3 NARF ZCCHC8 SPINT4 NCBP3 ARSA SRPRA SNX4 PEX5L GPR39 EIF2B1 PRDM6 TNFRSF13B TCL1A SERPINH1 MYLK USP36 CD320 LCAT BET1 PSAT1 TROAP ANKRD40
SPATA20 DHTKD1 ISL2 ABCA9 APOF ATXN7 BAZ1B F13B AGXT RRP9 OR2V2 FADD UQCC2 RCBTB1 CKMT2 ACTN2 THNSL1 CCN2 TGFBRAP1 ACHE ZSWIM3 MAD2L1BP SLC41A1 LOXL4 MMP2
IL1RN NINJ2 MARVELD1 CLIC6 CNGA2 ZMYM1 SF3B4 FTCD FSAF1 SPARCL1 NPHS2 C16orf96 PSMB5 WFDC2 SLC38A9 LRRC39 AOC2 SLC24A1 SELENBP1 DYRK1A NME7 RANBP10 FAM90A1 CD247 PDE6A
FAM234A BCL9L RAB38 ZNF12 FABP4 EDARADD PTPRE SRPX TAF1C VIPAS39 TRAF2 IGFBP7 ZFP28 MAGI3 MMP14 COMMD7 TSFM RGS7

Low expression (668):
MAP9, PIK3CG, IFT22, PTBP2, CD300LG, INHBA, GABPA, DRC2, PTPRG, PM20D2, ADAMTS15, IL2RA, GUCY1B1, SLC22A23, DEFB116, CCL13, SIPA1L3, FOXJ3, RPL30, COL6A6, FABP1, ANKRD39, ZNF503, REST, NDUFB10,
GLT6D1, ZNF579, ZW10, SLC24A4, MOB3A, PTPRH, GPR33, HES1, RAB20, ZC2HC1B, BPIFB1, LYPD4, TBX6, PYCR2, MORN1, ASPM, KDM4D, SAMD12, FRMPD4, CXCL2, POLQ, MARCO, VRTN, HOXC13, SHPK,
PAK5, BIRC3, PLXNA2, WNT3, MLANA, TMEM40, MSH6, NPC1L1, TUBGCP6, OS9, ATOH8, PCDHB5, EOMES, TSSK4, LPCAT1, ABCC8, ETFDH, NRG3, TMEM54, TLE2, CCER1, PIGB, HAND1, PIK3C2A, RXFP1,
TMPRSS7, PAK1IP1, NIN, TBC1D32, TWIST2, SREBF2, TECPR2, ADAMTS17, EPS8L1, BICC1, KIF18A, ZNF354B, MED10, GALR2, AVP, SLC31A1, AICDA, ZNF513, HNF1A, TMEM266, CFAP251, SPRY4, SLC23A3, RFX3, CYB561D1,
TADA2B, CPSF4, QRFP, RFC1, CCDC97, S100A13, CPSF6, ARK2C, PEAK1, ABHD12B, TOX4, RIN3, C22orf23, GPR19, VIPR1, GPKOW, UXT, DUSP14, RRM2, IBA57, CRMP1, LEFTY2, LIG4, NDUFA7, RC3H1,
HMCN1, KIF11, MACROD2, SPATA31G1, HMGXB3, P2RY6, PDE8A, SEBOX, LRRC34, AR, GALNT7, BPNT1, RRAS, LHFPL1, UPF3B, PRSS27, CRHR2, GPR62, MNX1, STX12, AQP1, RHOF, HEBP2, GALNT16, PIERCE1,
CFAP65, PRRX1, CCNL1, LIN28B, SPATA13, PPP1R2, KRT40, ADGRG4, ADGRF5, TRIP13, TRUB1, SLC15A4, F13A1, XPR1, PRP4K, C20orf96, SNX6, MAP3K12, PRKCE, PER1, TTLL9, STX11, SLCO1B3, CD46, ARHGAP39,
DNTTIP2, PREX1, PPIP5K2, RAB39B, OIT3, SARAF, VHL, BLTP3A, LRRC8D, BLOC1S1, NAGK, GGA3, E2F5, SYNPO, COQ8B, ZBTB2, DYNLT4, TMEM44, TTC36, SRD5A2, ZNF341, FAM170A, PSMA1, HDAC10, LGALS12,
MIER3, ALG6, SNAPC2, TBC1D19, RBFOX2, NR5A1, TEX28, CDKL1, GADD45B, BRD10, NDUFAF2, FOXN4, CYP2U1, SAMD3, GPHA2, SMCO1, ANKRD61, TMC4, PRPF18, TRPM5, SYDE2, DCAF15, ONECUT2, TBX2, ATR,
UHRF2, MFSD12, DLGAP5, LYPD3, ZNF560, VPS29, GFRA3, EXOSC1, HOXB13, SNX25, DUSP9, BRIP1, CETN3, ZNF512B, PLAUR, TOR2A, PITPNM3, PIGK, RNF186, ENDOU, R3HDM1, NEU1, XRN1, ZNF175, ADAMTS6,
ADGRF1, CCDC122, CCL4, HEMGN, SPOCK3, ZBTB7A, FOXL1, TFR2, GDF5, CISH, CEBPA, KDM5D, MACO1, FLRT1, DSCAM, IFT81, PLAAT5, IL18BP, GNAI3, PRSS50, MIER2, EEF1AKMT2, ZFP36L2, VCPKMT, FAM117A,
STRN3, ATRIP, MOSPD2, GLRA2, GSPT2, BYSL, SAMD7, TTC29, ACTR1B, TTC9C, SEMA4D, ATG16L1, ASTE1, REV3L, ZNF260, SDHB, PRAP1, PLEKHM3, GRIP1, GPR142, SLC28A1, MAP3K2, OXTR, KANK1, WNT10A,
CCDC180, PAX4, LRRTM4, TAB3, APH1A, ANKRD1, TBXT, TYSND1, PCSK4, ATF4, PSORS1C2, HNRNPC, MGAM, CIB4, PHRF1, ZNF428, CPNE8, FMNL3, SPNS2, PLEKHN1, GATAD2B, SNX29, CHRNB3, TRAF4, GPRIN3,
EIF2S1, SELP, IRX6, RNF170, WDR4, PHYKPL, ZNF3, TRPV6, ATP2B1, NFE2L2, THOC5, DNAJB9, ZNF787, PEMT, LDLRAD4, SCAI, ROS1, TTC27, UTP14C, PCNP, BCL3, SNX10, ZFR2, PROK2, SCAP,
SLC10A1, CCND1, COG5, VPS4B, KIAA0232, LMOD3, ZNF146, PLEKHM1, KLHL29, PHLPP2, ADRA2B, CHRNA1, CLEC10A, GRB2, PTPN5, CADM2, LIN7C, JPT1, TYW3, DOCK7, GAS2L3, ABHD14A, SEZ6L, SLC46A2, DNAH8,
IGLON5, CSTA, MRTFA, ZNF729, RPL35, BDP1, MSL3, MRPL9, EME1, LIN52, TYRP1, ACAP2, MYO9B, GPR6, HACE1, WDR74, RXYLT1, RTL3, RASA2, FAM216A, GPA33, CDK10, SYN2, SENP5, GPR171,
DYM, EIF4E3, SLC35C1, LRRC73, PRPF4, CFAP299, DGUOK, LENG1, SEMA6C, HOXC6, LINGO2, SLFNL1, SLC25A43, LRP2, PLA2G2F, DPY19L1, MAGEB16, OPN4, CIMAP1D, USP22, METTL23, ZMYM2, EXOC3, PAK6, TIGD4,
RPS6KA2, RAB12, TAF11, TMEM220, ART5, VN1R4, PSIP1, CD300LD, NECTIN3, MLIP, FAM229B, RHBDF1, CDR2L, F7, ROCK1, FNIP2, DNAJB7, SLITRK4, EXOC7, PHF6, TMEM121, DCTN4, SPG11, RFX6, S1PR3,
SNX13, CXorf65, XIRP2, AMT, PLAC8, ARPC3, C1QL4, FBXO41, GPRIN2, MED12, GADL1, PLXNA3, RIC1, BATF2, NOP58, AGR2, SEMA3C, ZNF667, IL36A, LRCH2, PJA2, NPHS1, PPFIA1, SPRY2, CXorf66,
DPP8, TSPAN32, MCM4, TCF20, KPNB1, IMMP2L, HAUS6, SAPCD2, ZIC3, METTL9, PRRC2B, CORT, CLRN3, TMEM68, MTDH, RECQL4, PTRH2, ZNF142, FCF1, MSL2, COPZ1, WLS, BCKDK, TTPAL, HCRT,
WDR20, IDH3A, PIGF, MGAT4A, MORC3, RPRD1A, CLN8, CLINT1, TTF2, PPIL1, EFHC2, C14orf180, PIKFYVE, ZNF628, AHCTF1, XKR5, CCSER1, JAG2, POU5F2, CEND1, AJAP1, DTX2, MS4A13, ACTL6A, MRPL50,
HMBS, RTL5, USP50, AP4M1, POU5F1, FOSB, RNF214, CASP6, MMP7, FOXG1, CERS1, AP1G1, DPY30, RAB11FIP4, LFNG, CLPX, HERC6, ESF1, SMAD4, E4F1, SH3PXD2A, APOBR, OTOF, UBA1, WDR64,
SLC10A6, HS2ST1, LSM10, COL23A1, MRPL38, WDR38, MAGEA11, SHPRH, LDHA, IL6R, P2RY14, DAO, FAM76A, MSH2, CDC5L, LOC728763, ZPBP, CATSPER3, GRM2, GNG12, MRPL41, PODNL1, CBLL1, CRX, WSB2,
SRP14, MEF2A, ITFG2, NALCN, TRARG1, PCDH8, OR6N1, VAPA, GAS2L1, CHST10, CDK5, CACTIN, MTCH1, NDUFAF7, KPNA2, GATAD1, ZP3, SOCS5, CCDC178, TPX2, BACE2, ZNF689, DNAJC10, SMIM23, TAF1,
GIMAP4, PCLAF, ZSWIM5, PURG, KISS1R, CSPP1, CEP70, PCSK5, AGTRAP, TMT1A, SYCE2, SLC30A7, ACRBP, SP2, CTDP1, PITX2, NME2, SRSF2, MYL1, RAI1, NGRN, DACH2, QTRT1, TNRC6C, OR4K5,
ANKS3, AFM, IFT140, CFAP77, DDX54, RIOX2, POPDC3, CRY2, KIAA0753, LMAN2L, WFDC5, PAICS, UNC93A, FAM110B, HSD17B14, SENP8, RAMP1, CD80, GTSE1, SERPINA11, CREB3, HTT, MPV17L, RBBP9, CCDC134,
HSPA12B, CCDC57, AK9, AKNAD1, DNAH9, STPG3, TYW2, TRAF7, ALG10, SMARCA5, FZD7, ALG14, BCL10, C10orf90, SPRED3, MADD, TBC1D10C, TRPM1
